Set: Connective Tissue Diseases
Species: Homo sapiens
Database: Harmonizome dataset HuGE Navigator Gene-Phenotype Associations
Set type: phenotype
Association: gene-phenotype associations by automated GWAS curation
Measurement: genetic association by text-mining

Genes (147):
F2, TLR8, MMP1, KL, IL18, TLR3, DHFR, IL4R, HLA-B, FASLG, CXCL8, ADH1B, ACTA2, FBN1, WRN, IL2RA, AGTR1, NR3C1, PGRMC2, CYP1A1, SERTAD1, CBY1, TNFRSF1B, TIMP4, CYP11B2,
IFNG, PTGS1, PTPN22, NAT2, CRHBP, PON1, TIMP3, TLR7, TGFBR2, GSTT1, TNF, HSPA14, HSPA1A, TNFRSF1A, ADH1C, VEGFA, SMAD3, IL6R, CRP, CYP2D6, CBS, PTGER2, HSPA6, MMP3, CRH,
COL2A1, TLR2, NOD2, IL6, POMC, MTHFD1, ADRB2, CRHR2, MMP9, IL4, IL1A, IL2, NAT1, PTCRA, CMA1, HLA-C, NOS3, UGT1A1, HSPA1L, TGFB1, MMP2, MBL2, NFKBIA, PTGFR, TSHR,
FAS, COL1A2, PGRMC1, SLC23A1, IL15, COL1A1, ACE, COL5A1, IL10RA, EDN2, MTHFR, IL13, SERPINE1, LST1, CCL2, PLA2G4A, HLA-DRB1, HSPA1B, CCL3, IL1B, SCGB1A1, CRHR1, CTLA4, SCNN1A, HSPA4,
IL1R2, TREM1, CYP19A1, IL10RB, F5, NFKBIB, HLA-A, PON2, PGR, NFKBIE, CCL26, PTGER3, CXCR1, COL3A1, IL2RB, IL10, PTGES, TRAF2, RPS6KA3, CD14, GSTP1, MMP8, IL1RN, TLR4, PLAT,
HSD11B1, SERPINH1, IL5, NFKB2, IL1R1, PTGS2, EPHX1, COL5A2, IGF1, AGT, EPHX2, TGFBR1, NFKB1, CYP3A5, TLR9, TCN2, PAFAH1B1, CCL8, IL1RAP, IGFBP3, SLC6A4, F7
